Phenotype: regulation of canonical Wnt signaling pathway
Species: Danio rerio
Database: ZFIN single-gene phenotypes, by affected structure or process
Description: Any process that modulates the rate, frequency, or extent of the Wnt signaling pathway through beta-catenin, the series of molecular signals initiated by binding of a Wnt protein to a frizzled family receptor on the surface of the target cell, followed by propagation of the signal via beta-catenin, and ending with a change in transcription of target genes.
Identifier: GO:0060828
Synonyms: regulation of canonical Wnt receptor signaling pathway; regulation of canonical Wnt receptor signalling pathway; regulation of canonical Wnt-activated signaling pathway; regulation of Wnt receptor signaling pathway through beta-catenin
Parent terms: is a regulation of Wnt signaling pathway
Regulates: regulates canonical Wnt signaling pathway
Child terms with annotated genes: negative regulation of canonical Wnt signaling pathway (3)
Aspect: biological process

Genes whose perturbation gives this phenotype (3):
- fzd5 (frizzled class receptor 5): (disrupted) WT + MO1-fzd5 ZDB-PUB-060602-1
- insm1a (INSM transcriptional repressor 1a): (disrupted) WT + MO4-tp53 + MO5-insm1a ZDB-PUB-170822-6
- nipblb (NIPBL cohesin loading factor b): (disrupted) AB + MO3-nipblb ZDB-PUB-131119-22

Further genes annotated to more specific terms (3):
apc, nanog, ptk7a
